# KIRREL

Organism: Homo sapiens
Source: miEAA, NPInter mature

microRNAs (4):
- hsa-miR-615-3p
- hsa-miR-133a-3p
- hsa-miR-133b
- hsa-miR-124-3p
